# mitotic M phase

Organism: Drosophila melanogaster
Source: FlyBase phenotype annotations (phenotypic class, or the anatomical structure affected)

Genes whose perturbation gives this phenotype (1):
- Myb (Myb oncogene-like): Myb<MH107> PMID:12032301
